Organism: Homo sapiens
Source: Harmonizome dataset GO Biological Process Annotations
Set type: biological process
Association: gene-biological process associations from curated gene annotations
Measurement: association by literature curation

Genes (12):
AQP9, SLC14A2, AQP4, AQP3, UPK3A, SLC14A1, AQP10, RHAG, AQP5, AQP11, AQP1, AQP7

Set: one-carbon compound transport
The directed movement of one-carbon compounds into, out of or within a cell, or between cells, by means of some agent such as a transporter or pore. (Gene Ontology, GO_0019755)
Link: http://amigo.geneontology.org/amigo/term/GO:0019755
